Relations of Homo sapiens DNAL4 in MSigDB transcription factor motif sets, through Pathway Commons

DNAL4 has its expression controlled by MIF; NF1; PAX5; RFX1; SP1.